Organism: Dictyostelium discoideum
Source: Gene Ontology annotations
Aspect: cellular component
Evidence codes: IBA biological aspect of ancestor; IEA electronic annotation

Genes annotated directly (3):
- gatA: part of, IEA; IBA
- gatB: part of, IBA; IEA
- gatC: part of, IEA

GO term: glutamyl-tRNA(Gln) amidotransferase complex
A protein complex that possesses glutamyl-tRNA(Gln) amidotransferase activity, and therefore creates Gln-tRNA by amidating Glu-tRNA; usually composed of 3 subunits: A, B, and C. Note that the C subunit may not be required in all organisms.
Identifier: GO:0030956
Parent terms: is a intracellular protein-containing complex; is a catalytic complex
